Organism: Drosophila melanogaster
Source: FlyBase gene groups

Members (3):
- CG8891 (uncharacterized protein)
- CG9515 (uncharacterized protein)
- dUTPase (Deoxyuridine triphosphatase)

Gene group: Nucleoside triphosphate diphosphatases (NTPDPASE)
Identifier: FBgg0001603
Parent terms: subgroup of Acid anhydride hydrolases (AAH)
